Organism: Homo sapiens
Source: Harmonizome

## ketosteroid monooxygenase activity
Catalysis of the reaction: O2 + NADPH + progesterone = H2O + NADP+ + testosterone acetate. (Gene Ontology, GO_0047086)
Genes: AKR1C1, AKR1C2, AKR1C3

## phosphoribosylaminoimidazolecarboxamide formyltransferase activity
Catalysis of the reaction: 10-formyltetrahydrofolate + 5'-phosphoribosyl-5-amino-4-imidazolecarboxamide = tetrahydrofolate + 5'-phosphoribosyl-5-formamido-4-imidazolecarboxamide. (Gene Ontology, GO_0004643)
Genes: ATIC

## protein c-terminal methylesterase activity
Catalysis of the reaction: C-terminal protein amino acid methyl ester + H2O = protein amino acid + methanol. (Gene Ontology, GO_0051722)
Genes: PPME1

## isg15 activating enzyme activity
Catalysis of the activation of the small ubiquitin-related modifier ISG15, through the formation of an ATP-dependent high-energy thiolester bond. (Gene Ontology, GO_0019782)
Genes: UBA7

## endoribonuclease inhibitor activity
Stops, prevents or reduces the activity of an endoribonuclease, any enzyme that catalyzes the hydrolysis of ester linkages within ribonucleic acid by creating internal breaks. (Gene Ontology, GO_0060698)
Genes: TMBIM6

## protein-disulfide reductase (glutathione) activity
Catalysis of the reaction: 2 glutathione + protein-disulfide = oxidized glutathione + protein-dithiol. (Gene Ontology, GO_0019153)
Genes: TXNDC12

## nitric oxide dioxygenase activity
Catalysis of the reaction: 2 NO + 2 O2 + NADPH + H+ = 2 nitrate + NADP+. (Gene Ontology, GO_0008941)
Genes: POR

## aldehyde oxidase activity
Catalysis of the reaction: an aldehyde + H2O + O2 = a carboxylic acid + hydrogen peroxide. (Gene Ontology, GO_0004031)
Genes: ADH7, AOX1

## glyceraldehyde oxidoreductase activity
Catalysis of the reaction: D-glyceraldehyde + H2O + acceptor = D-glycerate + reduced acceptor. (Gene Ontology, GO_0043795)
Genes: AKR1B1

## histidine decarboxylase activity
Catalysis of the reaction: L-histidine = histamine + CO2. (Gene Ontology, GO_0004398)
Genes: HDC

## cysteine-s-conjugate beta-lyase activity
Catalysis of the reaction: RS-CH2-CH(NH3+)COO- = RSH + NH3 + pyruvate. (Gene Ontology, GO_0047804)
Genes: KYAT1, KYAT3

## glycerophosphoinositol glycerophosphodiesterase activity
Catalysis of the reaction: 1-(sn-glycero-3-phospho)-1D-myo-inositol + H(2)O = sn-glycerol 3-phosphate + myo-inositol + H(+). (Gene Ontology, GO_0047395)
Genes: GDE1

## glycosylceramidase activity
Catalysis of the reaction: glycosyl-N-acylsphingosine + H2O = a sugar + N-acylsphingosine. (Gene Ontology, GO_0017042)
Genes: GBA3, LCT

## 3-hydroxyanthranilate 3,4-dioxygenase activity
Catalysis of the reaction: 3-hydroxyanthranilate + O(2) = cis,cis-2-amino-3-(3-oxoprop-1-enyl)but-2-enedioate + H(+). (Gene Ontology, GO_0000334)
Genes: HAAO

## glycoprotein-n-acetylgalactosamine 3-beta-galactosyltransferase activity
Catalysis of the addition of a galactosyl residue to a non-reducing O-linked N-acetylgalactosamine residue in an O-glycan. (Gene Ontology, GO_0016263)
Genes: C1GALT1

## tryptophan 2,3-dioxygenase activity
Catalysis of the reaction: L-tryptophan + O2 = N-formyl-L-kynurenine. (Gene Ontology, GO_0004833)
Genes: IDO1, IDO2, TDO2

## extracellular matrix constituent, lubricant activity
Functions as a lubricant for an extracellular matrix, such as a mucous membrane. (Gene Ontology, GO_0030197)
Genes: MUC17, MUC4, STATH

## enoyl-[acyl-carrier-protein] reductase (nadph, a-specific) activity
Catalysis of the reaction: acyl-[acyl-carrier protein] + NADP+ = trans-D2-enoyl-[acyl-carrier protein] + NADPH + H+. (Gene Ontology, GO_0047117)
Genes: FASN

## phosphatidylcholine-sterol o-acyltransferase activity
Catalysis of the reaction: phosphatidylcholine + a sterol = a sterol ester + 1-acylglycerophosphocholine. (Gene Ontology, GO_0004607)
Genes: LCAT

## iron-responsive element binding
Interacting selectively and non-covalently with the iron-responsive element, a regulatory sequence found in the 5'- and 3'-untranslated regions of mRNAs encoding many iron-binding proteins. (Gene Ontology, GO_0030350)
Genes: ACO1, FECH, IREB2

## 3-galactosyl-n-acetylglucosaminide 4-alpha-l-fucosyltransferase activity
Catalysis of the reaction: GDP-L-fucose + beta-D-galactosyl-(1,3)-N-acetyl-D-glucosaminyl-R = GDP + beta-D-galactosyl-(1,3)-[alpha-L-fucosyl-(1,4)]-N-acetyl-D-glucosaminyl-R. (Gene Ontology, GO_0017060)
Genes: FUT3, FUT5, FUT6

## peptide deformylase activity
Catalysis of the reaction: formyl-L-methionyl peptide + H2O = formate + methionyl peptide. (Gene Ontology, GO_0042586)
Genes: PDF

## 2'-5'-oligoadenylate synthetase activity
Catalysis of the reaction: ATP = pppA(2'p5'A)n oligomers. This reaction requires the binding of double-stranded RNA. (Gene Ontology, GO_0001730)
Genes: OAS1, OAS2, OAS3, OASL

## arylamine n-acetyltransferase activity
Catalysis of the reaction: acetyl-CoA + an arylamine = CoA + an N-acetylarylamine. (Gene Ontology, GO_0004060)
Genes: AANAT, NAT1, NAT2

## utp:glucose-1-phosphate uridylyltransferase activity
Catalysis of the reaction: alpha-D-glucose 1-phosphate + UTP = diphosphate + UDP-D-glucose. (Gene Ontology, GO_0003983)
Genes: UGP2

## glutathione disulfide oxidoreductase activity
Catalysis of the reaction: 2 glutathione + electron acceptor = glutathione disulfide + electron donor. (Gene Ontology, GO_0015038)
Genes: GLRX, GLRX2, GSR, GSTO1, GSTO2

## retinoic acid 4-hydroxylase activity
Catalysis of the conversion of retinoic acid to 4-hydroxy-retinoic acid. (Gene Ontology, GO_0008401)
Genes: CYP26A1, CYP26B1, CYP26C1

## oxysterol 7-alpha-hydroxylase activity
Catalysis of the reaction: an oxysterol + NADPH + O2 = 7-alpha-hydroxylated oxysterol + NADP+ + H2O. (Gene Ontology, GO_0008396)
Genes: CYP39A1, CYP7B1

## maltose alpha-glucosidase activity
Catalysis of the reaction: alpha-maltose + H2O = 2 alpha-D-glucose. (Gene Ontology, GO_0032450)
Genes: GAA, GANC, MGAM

## beta3-adrenergic receptor activity
Combining with epinephrine or norepinephrine to initiate a change in cell activity via activation of a G protein, with pharmacological characteristics of beta3-adrenergic receptors. (Gene Ontology, GO_0015052)
Genes: ADRB3


Collection: GO Molecular Function Annotations 2015
